abnormal renal tubule morphology
Mus musculus, Mouse Genome Informatics, Mammalian Phenotype annotations of single-gene genotypes

any structural anomaly of the loops of Henle, the proximal convoluted tubule or the distal convoluted tubule

Identifier: MP:0002703
Synonyms: abnormal kidney tubule morphology; abnormal renal tubules morphology
Parent terms: is a abnormal nephron morphology
Child terms with annotated genes: decreased renal tubule number (1); tubular nephritis (6); dilated renal tubule (107); renal tubular necrosis (21); abnormal loop of Henle morphology (7); abnormal proximal convoluted tubule morphology (78); abnormal distal convoluted tubule morphology (17); accumulation of giant lysosomes in kidney/renal tubule cells (10); abnormal renal tubule epithelium morphology (48); renal tubule atrophy (31); renal tubule hypertrophy (7)

Genes whose perturbation gives this phenotype (71):
- a (nonagouti): A<y>/a PMID:5468422
- Ampd2 (adenosine monophosphate deaminase 2): Ampd2<tm1Tm>/Ampd2<tm1Tm> PMID:22212473
- Aqp11 (aquaporin 11): Aqp11<sjds>/Aqp11<sjds> PMID:18701606; Aqp11<sjds>/Aqp11<tm1Lex> PMID:18701606; Aqp11<tm1Lex>/Aqp11<tm1Lex> PMID:18701606
- Atp6v0a4 (ATPase, H+ transporting, lysosomal V0 subunit A4): Atp6v0a4<tm1.1Fekf>/Atp6v0a4<tm1.1Fekf> PMID:22872862
- Atp7a (ATPase, copper transporting, alpha polypeptide): Atp7a<Mo-ms>/Y PMID:11534785
- Bdkrb2 (bradykinin receptor, beta 2): Bdkrb2<tm1Jfh>/Bdkrb2<tm1Jfh> PMID:11015607
- bh (brain hernia): bh/bh
- Cdk10 (cyclin dependent kinase 10): Cdk10<tm1.2Kald>/Cdk10<tm1.2Kald> PMID:28886341
- Cdkn1c (cyclin dependent kinase inhibitor 1C): Cdkn1c<tm1Kat>/Cdkn1c<tm1Kat> PMID:12468647; Cdkn1c<tm1Kat>/Cdkn1c<+> PMID:12468647
- Clec2h (C-type lectin domain family 2, member h): Clec2h<tm1.1Apma>/Clec2h<tm1.1Apma> PMID:35318366
- Clmp (CXADR-like membrane protein): Clmp<tm1.1Fgr>/Clmp<tm1.1Fgr> PMID:29361518
- Col4a5 (collagen, type IV, alpha 5): Col4a5<tm1Yseg>/Col4a5<+> PMID:15153557
- Colec11 (collectin sub-family member 11): Colec11<tm1Lex>/Colec11<tm1Lex> PMID:27088797
- Dapk1 (death associated protein kinase 1): Dapk1<tm1Akc>/Dapk1<tm1Akc> PMID:18806755
- Dchs1 (dachsous cadherin related 1): Dchs1<tm1.2Irv>/Dchs1<tm1.2Irv> PMID:21303848
- Dlg5 (discs large MAGUK scaffold protein 5): Dlg5<tm1Vv>/Dlg5<tm1Vv> PMID:17765678
- Fan1 (FANCD2/FANCI-associated nuclease 1): Fan1<tm1.1Jrou>/Fan1<tm1.1Jrou> PMID:26980188; Fan1<tm1d(KOMP)Wtsi>/Fan1<tm1d(KOMP)Wtsi> PMID:26980189
- Fat4 (FAT atypical cadherin 4): Fat4<tm1.1Hmc>/Fat4<tm1.1Hmc> PMID:18604206
- Fryl (FRY like transcription coactivator): Fryl<Gt(Ayu21-T312)Imeg>/Fryl<Gt(Ayu21-T312)Imeg> PMID:29409347
- Gdnf (glial cell line derived neurotrophic factor): Gdnf<tm1Lmgd>/Gdnf<+> PMID:12574104
- Gne (glucosamine (UDP-N-acetyl)-2-epimerase/N-acetylmannosamine kinase): Gne<tm1Dar>/Gne<tm1Dar> PMID:17549255
- Gt(ROSA)26Sor (gene trap ROSA 26, Philippe Soriano): Gt(ROSA)26Sor<tm3(tetO-Mir193)Arte>/Gt(ROSA)26Sor<+> PMID:23502960; Gt(ROSA)26Sor<tm3(tetO-Mir193)Arte>/Gt(ROSA)26Sor<tm3(tetO-Mir193)Arte> PMID:23502960
- Hells (helicase, lymphoid specific): Hells<tm1Rarc>/Hells<tm1Rarc> PMID:15105378
- Hoxd (homeobox D cluster): Hoxd<tm21(Hoxd11)Ddu>/Hoxd<tm21(Hoxd11)Ddu> PMID:18159948
- Hp (haptoglobin): Hp<tm1Skl>/Hp<tm1Skl> PMID:15793279
- Hspa5 (heat shock protein family A (Hsp70) member 5): Hspa5<tm1Aoe>/Hspa5<+> PMID:18158912
- Kcnj10 (potassium inwardly-rectifying channel, subfamily J, member 10): Kcnj10<tm1Lst>/Kcnj10<tm1Lst> PMID:19420365
- Lrrc8a (leucine rich repeat containing 8A VRAC subunit A): Lrrc8a<tm1.1Geha>/Lrrc8a<tm1.1Geha> PMID:24752297
- Mafb (MAF bZIP transcription factor B): Mafb<tm1Jeng>/Mafb<tm1Jeng> PMID:16847325; Mafb<em1Staka>/Mafb<em1Staka> PMID:30369533
- Manba (mannosidase, beta A, lysosomal): Manba<tm1Khf>/Manba<tm1Khf> PMID:16377659
- Mep1a (meprin 1 alpha): Mep1a<tm1Bond>/Mep1a<tm1Bond> PMID:18971209
- mpc87H: mpc87H/mpc87H PMID:27534441
- Mpv17 (MpV17 mitochondrial inner membrane protein): Mpv17/Mpv17 PMID:10233845
- Nedd4l (neural precursor cell expressed, developmentally down-regulated gene 4-like): Nedd4l<andi>/Nedd4l<andi>
- Nek1 (NIMA (never in mitosis gene a)-related expressed kinase 1): Nek1<kat-2J>/Nek1<kat-2J> PMID:18387364
- Nf2 (neurofibromin 2): Nf2<tm1Gth>/Nf2<+> PMID:10887156
- Nfat5 (nuclear factor of activated T cells 5): Nfat5<tm1Rao>/Nfat5<tm1Rao> PMID:14983020
- Nos1 (nitric oxide synthase 1, neuronal): Nos1<tm1Plh>/Nos1<tm1Plh> PMID:16246868
- Nphp1 (nephronophthisis 1 (juvenile) homolog (human)): Nphp1<em1Lisu>/Nphp1<em1Lisu> PMID:34415307
- Nphp3 (nephronophthisis 3 (adolescent)): Nphp3<pcy>/Nphp3<pcy> PMID:1883968
- Nphs2 (nephrosis 2, podocin): Nphs2<tm2.1Antc>/Nphs2<tm2.1Antc> PMID:18288100
- Pax2 (paired box 2): Pax2<M1Bpb>/Pax2<+> PMID:20221250
- Pikfyve (phosphoinositide kinase, FYVE type zinc finger containing): Pikfyve<Gt(AT0926)Wtsi>/Pikfyve<Gt(AT0926)Wtsi> PMID:23047693
- Pla2g4a (phospholipase A2, group IVA (cytosolic, calcium-dependent)): Pla2g4a<tm1Tksh>/Pla2g4a<tm1Tksh> PMID:9403692
- Pou3f3 (POU domain, class 3, transcription factor 3): Pou3f3<tm1Tno>/Pou3f3<tm1Tno> PMID:12925600
- Prdx6 (peroxiredoxin 6): Prdx6<tm1Pgn>/Prdx6<tm1Pgn> PMID:12732627
- Prickle1 (prickle planar cell polarity protein 1): Prickle1<tm1.2Asw>/Prickle1<tm1.2Asw> PMID:25190059
- Psap (prosaposin): Psap<tm1Juma>/Psap<tm1Juma> PMID:15345707; Psap<tm1Suz>/Psap<tm1Suz> PMID:9678511
- Ptcd2 (pentatricopeptide repeat domain 2): Ptcd2<Gt(RRF537)Byg>/Ptcd2<Gt(RRF537)Byg> PMID:18729827
- Ptgis (prostaglandin I2 (prostacyclin) synthase): Ptgis<tm1Tada>/Ptgis<tm1Tada> PMID:12403673
- Ptgs2 (prostaglandin-endoperoxide synthase 2): Ptgs2<tm1Jed>/Ptgs2<tm1Jed> PMID:7477380; Ptgs2<tm3Fun>/Ptgs2<tm3Fun> PMID:19357295
- Rrm2b (ribonucleotide reductase M2 B (TP53 inducible)): Rrm2b<Gt(OST85254)Lex>/Rrm2b<Gt(OST85254)Lex> PMID:15723268
- Rtn3 (reticulon 3): Rtn3<tm1Yanr>/Rtn3<tm1Yanr> PMID:35596061
- Sgsh (N-sulfoglucosamine sulfohydrolase (sulfamidase)): Sgsh<mps3a>/Sgsh<mps3a> PMID:10561464
- Siglech (sialic acid binding Ig-like lectin H): Siglech<tm1.1Cfg>/Siglech<tm1.1Cfg> PMID:23118208
- Slc12a1 (solute carrier family 12, member 1): Slc12a1<tm1Tkh>/Slc12a1<tm1Tkh> PMID:10779555; Slc12a1<urehr3>/Slc12a1<urehr3> PMID:17264314
- Slc7a9 (solute carrier family 7 (cationic amino acid transporter, y+ system), member 9): Slc7a9<tm1Nune>/Slc7a9<tm1Nune> PMID:12915471
- Stat6 (signal transducer and activator of transcription 6): Stat6<tm1Gru>/Stat6<tm1Gru> PMID:12709397
- Tfcp2l1 (transcription factor CP2-like 1): Tfcp2l1<Gt(pLSABetageo)1Sjt>/Tfcp2l1<Gt(pLSABetageo)1Sjt> PMID:17079272
- Tlr4 (toll-like receptor 4): Tlr4<tm1Aki>/Tlr4<tm1Aki> PMID:18974879
- Tmem218 (transmembrane protein 218): Tmem218<Gt(OST40451)Lex>/Tmem218<Gt(OST40451)Lex> PMID:25161209
- Trpv1 (transient receptor potential cation channel, subfamily V, member 1): Trpv1<tm1Jul>/Trpv1<tm1Jul> PMID:19794112
- Trpv5 (transient receptor potential cation channel, subfamily V, member 5): Trpv5<Hcalc1>/Trpv5<+> PMID:23383183; Trpv5<Hcalc1>/Trpv5<Hcalc1> PMID:23383183
- Umod (uromodulin): Umod<tm1.1Rvt>/Umod<tm1.1Rvt> PMID:28325753
- Uox (urate oxidase): Uox<tm1Bay>/Uox<tm1Bay> PMID:8290593
- Upk1a (uroplakin 1A): Upk1a<em2Mgef>/Upk1a<em2Mgef> PMID:36042152
- Uros (uroporphyrinogen III synthase): Uros<tm1Cged>/Uros<tm1Cged> PMID:16314073
- Wnt9b (WNT family member 9B): Wnt9b<tm1Amc>/Wnt9b<tm1Amc> PMID:19543268
- Wwtr1 (WW domain containing transcription regulator 1): Wwtr1<tm1Whun>/Wwtr1<tm1Whun> PMID:17251353
- Xdh (xanthine dehydrogenase): Xdh<tm1Fink>/Xdh<tm1Fink> PMID:19667249; Xdh<renf>/Xdh<renf> PMID:23024809
- Zng1 (Zn regulated GTPase metalloprotein activator 1): Zng1<em2Skan>/Zng1<em2Skan> PMID:31862704

Further genes annotated to more specific terms (162):
Kirrel1, Tmem67, Gcnt2, Gadd45a, Pkhd1, Pmm2, Nphs1, Tns2, Aprt, Clcn7, Tfap2b, Lgmn, Stk24, Lyst, Magi2, Slc7a7, Bbs4, Slc2a9, Arhgdia, Ret, Lin7c, Cr1l, Dcn, urehr1, Dkc1,
Slc19a3, bd, Hexb, Cyp24a1, Pdss2, Inpp5e, Itga3, Slc12a3, Tgfb2, Cdh4, Tns1, Nos3, Os, Crb3, Cd1d1, Mep1b, Glis3, Gusb, Pja2, Mtss1, Pkd1, Grm1, Col4a4, 4933425B07Rik, Igk,
Klhl3, Agt, Clcnkb, Bbs10, Sugct, B9d1, Ren1, Bag6, Lrrk2, Slc3a1, Bcl2l11, Ddr1, Grn, Aqp2, Maf, Klf1, Invs, Hsd17b2, Neil1, Adm2, Col18a1, Arhgap35, Lamb2, Col4a1, Mxi1,
Fam20a, Arl3, Fah, Lzts2, Bcs1l, Nfia, Rab29, Rpgrip1l, Hmox1, Lgr4, Ano1, Fgfr2, Nek8, Ttc8, Col4a3, Ltbp1, Dnase1, Alms1, Dzip1l, Mmut, Ift88, Cc2d2a, Xylt2, Man2b1, Aga,
G6pc1, Gpc3, Hpx, Slc4a4, Myo1e, Glis2, Bcl2, Tet2, Naglu, Vegfa, Grhpr, Cplane1, Sdccag8, Golm1, Ercc1, Sall1, Acp2, Mgat5b, Mitf, Lama5, Ap3b1, Bmp7, Cep290, Myo9a, Actn4,
Br, Wt1, Pcsk2, Nr3c2, Cd151, Ap3d1, Hgsnat, Mdk, Pkd2, Dact3, Tcf21, b2b2966Clo, Tusc2, Mks1, C1galt1, Spta1, Cd2ap, Tgfb1, Mocos, Whamm, Bcr, Smad3, Gstz1, Nek9, Galnt11,
Sdc4, Spp1, Rab8a, Hsd11b2, Ctbs, Lrp2, Crim1, Bloc1s5, Neu1, Ace, Limk2, Sptb
